Transcription factor: ZNF280D (zinc finger protein 280D)
Species: Homo sapiens
Database: TransmiR v3, ChIP-seq

Level 1: binding at a predicted promoter (24):
hsa-mir-12136, hsa-mir-1302-3, hsa-mir-153-1, hsa-mir-2467, hsa-mir-26a-1, hsa-mir-3652, hsa-mir-4437, hsa-mir-4440, hsa-mir-4441, hsa-mir-4503, hsa-mir-4728, hsa-mir-4738, hsa-mir-4774, hsa-mir-4793, hsa-mir-5188, hsa-mir-544b, hsa-mir-626, hsa-mir-6513, hsa-mir-659, hsa-mir-6724-3, hsa-mir-6752, hsa-mir-6797, hsa-mir-7-3, hsa-mir-7161

Level 2: binding at a promoter supported by high-throughput data (20):
hsa-mir-1253 hsa-mir-2909 hsa-mir-3651 hsa-mir-4448 hsa-mir-4485 hsa-mir-4745 hsa-mir-4781 hsa-mir-5001 hsa-mir-5009 hsa-mir-5094 hsa-mir-548o-2 hsa-mir-611 hsa-mir-658 hsa-mir-6723 hsa-mir-6758 hsa-mir-6806 hsa-mir-6817 hsa-mir-6834 hsa-mir-6866 hsa-mir-6873
